Gene set: optic nerve degeneration
Species: Mus musculus (genes given as human orthologs)
Database: Harmonizome dataset MPO Gene-Phenotype Associations
Description: retrogressive pathologic change of the optic nerve (Mammalian Phenotype Ontology, MP_0006219)
Link: http://www.informatics.jax.org/searches/Phat.cgi?id=MP:0006219
Set type: phenotype
Association: gene-phenotype associations from phenotyping studies of knockout mice
Measurement: association by various assays depending on phenotype

Genes (7):
TP53, NR2E1, SLC1A3, ATP8A2, TDRD7, ANK2, SLC1A1
